HDLBP (Homo sapiens): relations recorded in curated interaction databases

HDLBP interacts with A2M (BioGRID) [PMID 36244648]; AATF (BioGRID) [PMID 36244648]; ABCF3 (BioGRID) [PMID 29395067]; ABT1 (BioGRID) [PMID 36244648]; ACAD11 (BioGRID) [PMID 36244648]; ACOT8 (BioGRID) [PMID 36244648]; ACSL4 (BioGRID) [PMID 36244648]; ACTL6A (BioGRID) [PMID 26186194]; ADAR (BioGRID/HPRD) [PMID 15723802, 35831314]; ADARB1 (BioGRID) [PMID 32433965]; ADD3 (BioGRID) [PMID 36244648]; ADH1B (BioGRID) [PMID 36244648]; AFP (BioGRID) [PMID 36244648]; AGL (BioGRID) [PMID 36244648]; AGO2 (BioGRID) [PMID 36244648]; AGPS (BioGRID) [PMID 36244648]; AGR2 (BioGRID) [PMID 30575818]; AGRN (BioGRID) [PMID 29872149]; AGTPBP1 (BioGRID) [PMID 36244648]; AHCY (IntAct/BioGRID) [PMID 28877994, 36244648]; AHNAK (BioGRID) [PMID 36244648]; AIMP1 (BioGRID) [PMID 36244648]; AKAP17A (BioGRID) [PMID 36244648]; AKAP8 (BioGRID) [PMID 36244648]; AKR1C2 (BioGRID) [PMID 36244648].
HDLBP interacts with AKTIP (IntAct/BioGRID) [PMID 17353931]; ALDH18A1 (BioGRID) [PMID 36244648]; ALDOA (BioGRID) [PMID 36244648]; ALK (BioGRID) [PMID 36244648]; ALKBH5 (BioGRID) [PMID 36244648]; ALYREF (BioGRID) [PMID 36244648]; AMBP (BioGRID) [PMID 36244648]; ANKRD28 (BioGRID) [PMID 29395067]; ANKRD52 (BioGRID) [PMID 29395067]; ANKZF1 (BioGRID) [PMID 36244648]; ANXA1 (BioGRID) [PMID 36244648]; ANXA13 (BioGRID) [PMID 36244648]; AP3B1 (BioGRID) [PMID 36244648]; ARF1 (BioGRID) [PMID 36244648]; ARF4 (BioGRID) [PMID 36244648]; ARF6 (IntAct) [PMID 17353931]; ARHGDIA (BioGRID) [PMID 36244648]; ARHGEF2 (BioGRID) [PMID 36244648]; ARL1 (BioGRID) [PMID 36244648]; ARRB1 (IntAct/BioGRID) [PMID 17620599]; ASCC2 (BioGRID) [PMID 36244648]; ASCC3 (BioGRID) [PMID 36244648]; ATG13 (BioGRID) [PMID 35271311]; ATG16L1 (BioGRID) [PMID 30196744]; ATP13A1 (BioGRID) [PMID 36244648].
HDLBP interacts with ATP1A1 (BioGRID) [PMID 36244648]; ATP1B1 (BioGRID) [PMID 36244648]; ATP6V1B2 (BioGRID) [PMID 22939629]; BAG2 (BioGRID) [PMID 33961781]; BAG5 (BioGRID) [PMID 32850835]; BAP1 (BioGRID) [PMID 35446349]; BHLHA15 (BioGRID) [PMID 36244648]; BIRC3 (BioGRID) [PMID 30948266]; BPGM (BioGRID) [PMID 26186194]; BRAF (BioGRID) [PMID 36122630, 36244648]; BRCA1 (IntAct/BioGRID) [PMID 33941620, 34591612]; BUB3 (BioGRID) [PMID 36244648]; C11orf98 (BioGRID) [PMID 36244648]; C1D (BioGRID) [PMID 36244648]; C1orf174 (BioGRID) [PMID 36244648]; C1orf35 (BioGRID) [PMID 33961781, 36244648]; CBX2 (BioGRID) [PMID 36244648]; CBX3 (BioGRID) [PMID 36244648]; CBX5 (BioGRID) [PMID 18648073]; CBX8 (BioGRID) [PMID 36244648]; CCDC102B (IntAct/BioGRID) [PMID 28514442]; CCDC106 (BioGRID) [PMID 36244648]; CCDC124 (BioGRID) [PMID 36244648]; CCDC47 (BioGRID) [PMID 36244648]; CCDC59 (BioGRID) [PMID 36244648].
HDLBP interacts with CCDC77 (BioGRID) [PMID 36244648]; CCDC8 (BioGRID) [PMID 24711643]; CCDC86 (BioGRID) [PMID 36244648]; CCNF (BioGRID) [PMID 33729478, 36114006]; CCNK (BioGRID) [PMID 36244648]; CCT5 (BioGRID) [PMID 36244648]; CCT8 (BioGRID) [PMID 36244648]; CCT8L2 (BioGRID) [PMID 33961781]; CD2BP2 (BioGRID) [PMID 36244648]; CDC40 (BioGRID) [PMID 36244648]; CDC42 (BioGRID) [PMID 31478661]; CDC42BPB (BioGRID) [PMID 36244648]; CDC5L (IntAct/BioGRID) [PMID 20467437]; CDH1 (BioGRID) [PMID 25468996]; CDK12 (BioGRID) [PMID 36244648]; CDK2 (BioGRID) [PMID 21319273]; CDKAL1 (BioGRID) [PMID 33961781]; CDKN2A (BioGRID) [PMID 36244648]; CDKN2AIPNL (BioGRID) [PMID 36244648]; CDSN (BioGRID) [PMID 36244648]; CENPV (BioGRID) [PMID 36244648]; CEP170 (BioGRID) [PMID 36244648]; CEP78 (BioGRID) [PMID 36244648]; CEP85 (BioGRID) [PMID 36244648]; CFH (BioGRID) [PMID 34943047].
HDLBP interacts with CFL1 (BioGRID) [PMID 36244648]; CFTR (IntAct) [PMID 36012204]; CGN (BioGRID) [PMID 36244648]; CHD1L (BioGRID) [PMID 36244648]; CHD2 (BioGRID) [PMID 36244648]; CHD3 (BioGRID) [PMID 36244648]; CHD4 (BioGRID) [PMID 36244648]; CHD7 (BioGRID) [PMID 36244648]; CHKB (BioGRID) [PMID 33961781]; CHMP1A (BioGRID) [PMID 36244648]; CHMP4B (BioGRID) [PMID 36244648]; CHTOP (BioGRID) [PMID 36244648]; CIAO2A (BioGRID) [PMID 33961781]; CIRBP (BioGRID) [PMID 36244648]; CIT (BioGRID) [PMID 31586073]; CKAP2L (BioGRID) [PMID 36244648]; CKAP4 (BioGRID) [PMID 36244648]; CKB (BioGRID) [PMID 36244648]; CLASP1 (BioGRID) [PMID 36244648]; CLIC1 (BioGRID) [PMID 36244648]; CLINT1 (BioGRID) [PMID 36244648]; CLPX (BioGRID) [PMID 36244648]; CLTA (BioGRID) [PMID 36244648]; CLTB (BioGRID) [PMID 36244648]; CLTC (BioGRID) [PMID 36244648].
HDLBP interacts with CLUH (BioGRID) [PMID 26344197]; CMSS1 (BioGRID) [PMID 36244648]; COG4 (BioGRID) [PMID 35831314]; COG7 (BioGRID) [PMID 35831314]; COIL (BioGRID) [PMID 36244648]; COL11A1 (BioGRID) [PMID 36244648]; COL14A1 (BioGRID) [PMID 36244648]; COPA (BioGRID) [PMID 36244648]; COPE (BioGRID) [PMID 36244648]; COPG1 (BioGRID) [PMID 36244648]; COPS5 (IntAct/BioGRID) [PMID 21145461]; CORO1A (BioGRID) [PMID 36244648]; CORO1B (BioGRID) [PMID 36244648]; CPEB4 (BioGRID) [PMID 36244648]; CPNE1 (BioGRID) [PMID 36244648]; CPSF1 (BioGRID) [PMID 36244648]; CPSF2 (BioGRID) [PMID 36244648]; CPSF4 (BioGRID) [PMID 36244648]; CPSF6 (BioGRID) [PMID 36244648]; CPSF7 (BioGRID) [PMID 36244648]; CRBN (BioGRID) [PMID 36244648]; CSDE1 (BioGRID) [PMID 36244648]; CSNK2A1 (IntAct/BioGRID) [PMID 22113938, 36244648]; CSTA (BioGRID) [PMID 36244648]; CTCF (IntAct/BioGRID) [PMID 24725430, 31917284].
HDLBP interacts with CTNNB1 (BioGRID) [PMID 27684187]; CTTN (IntAct) [PMID 28877994]; CUL1 (BioGRID) [PMID 36244648]; CWC15 (BioGRID) [PMID 36244648]; CYP1A1 (IntAct/BioGRID) [PMID 26186194, 28514442, 33961781]; DAB1 (BioGRID) [PMID 36244648]; DAZAP1 (BioGRID) [PMID 36244648]; DCAF7 (BioGRID) [PMID 36244648]; DCD (BioGRID) [PMID 36244648]; DCP2 (BioGRID) [PMID 36244648]; DCUN1D3 (BioGRID) [PMID 36244648]; DDB1 (BioGRID) [PMID 36244648]; DDX18 (BioGRID) [PMID 36244648]; DDX20 (BioGRID) [PMID 36244648]; DDX23 (BioGRID) [PMID 36244648]; DDX39B (BioGRID) [PMID 36244648]; DDX43 (BioGRID) [PMID 26344197]; DDX47 (BioGRID) [PMID 36244648]; DDX55 (BioGRID) [PMID 36244648]; DEFB132 (BioGRID) [PMID 36244648]; DENND1A (BioGRID) [PMID 36244648]; DHX15 (BioGRID) [PMID 36244648]; DHX16 (BioGRID) [PMID 36244648]; DHX57 (BioGRID) [PMID 36244648]; DHX9 (BioGRID/HPRD) [PMID 15723802, 35831314].
HDLBP interacts with DIDO1 (BioGRID) [PMID 36244648]; DIRAS2 (BioGRID) [PMID 36244648]; DKC1 (BioGRID) [PMID 36244648]; DKK1 (BioGRID) [PMID 36244648]; DLD (IntAct/BioGRID) [PMID 29128334]; DLG5 (BioGRID) [PMID 36244648]; DNAJB6 (BioGRID) [PMID 33961781]; DNAJC8 (BioGRID) [PMID 33957083]; DNMT1 (BioGRID) [PMID 36244648]; DOCK7 (BioGRID) [PMID 36244648]; DPP4 (BioGRID) [PMID 36244648]; DRG1 (BioGRID) [PMID 36244648]; DRG2 (BioGRID) [PMID 36244648]; DROSHA (BioGRID) [PMID 36244648]; DSG2 (BioGRID) [PMID 36244648]; DSP (BioGRID) [PMID 36244648]; DYNC1H1 (BioGRID) [PMID 36244648]; DYNLL1 (BioGRID) [PMID 22863883]; EBNA1BP2 (BioGRID) [PMID 36244648]; EEF1A1 (BioGRID) [PMID 36244648]; EEF1AKMT3 (BioGRID) [PMID 33961781]; EEFSEC (BioGRID) [PMID 36244648]; EFTUD2 (BioGRID) [PMID 28515276]; EHD1 (BioGRID) [PMID 36244648]; EIF2A (BioGRID) [PMID 22863883].
HDLBP interacts with EIF2AK4 (BioGRID) [PMID 36244648]; EIF2B1 (BioGRID) [PMID 36244648]; EIF2B4 (BioGRID) [PMID 36244648]; EIF3H (BioGRID) [PMID 32269044]; EIF4G1 (BioGRID) [PMID 36244648]; EMC9 (BioGRID) [PMID 35271311]; ENO1 (BioGRID) [PMID 36244648]; EP400 (BioGRID) [PMID 36244648]; ERBB2 (IntAct/BioGRID) [PMID 25640309]; ERCC3 (BioGRID) [PMID 36244648]; ESR1 (IntAct/BioGRID) [PMID 20348541, 31527615]; EWSR1 (BioGRID) [PMID 36244648]; EZH2 (BioGRID) [PMID 36517590]; FABP1 (BioGRID) [PMID 36244648]; FADS2 (BioGRID) [PMID 36244648]; FAM120A (BioGRID) [PMID 36244648]; FAM120C (BioGRID) [PMID 36244648]; FARP1 (BioGRID) [PMID 36244648]; FASN (BioGRID) [PMID 36244648]; FAU (BioGRID) [PMID 22863883]; FBL (BioGRID) [PMID 36244648]; FBXO24 (BioGRID) [PMID 36244648]; FBXO30 (BioGRID) [PMID 36244648]; FBXO42 (BioGRID) [PMID 29395067]; FBXO46 (BioGRID) [PMID 36244648].
HDLBP interacts with FBXO7 (BioGRID) [PMID 27503909]; FBXW7 (BioGRID) [PMID 33658012]; FEN1 (BioGRID) [PMID 36244648]; FGB (IntAct/BioGRID) [PMID 28514442, 33961781]; FIP1L1 (BioGRID) [PMID 36244648]; FLG2 (BioGRID) [PMID 36244648]; FLNA (BioGRID) [PMID 36244648]; FLRT3 (BioGRID) [PMID 36244648]; FMNL2 (BioGRID) [PMID 36244648]; FMR1 (IntAct/BioGRID) [PMID 31413325, 32525608, 36244648]; FN1 (BioGRID) [PMID 36244648]; FOXK2 (BioGRID) [PMID 36244648]; FTL (BioGRID) [PMID 36244648]; FTSJ3 (BioGRID) [PMID 36244648]; FUBP3 (BioGRID) [PMID 36244648]; FXR1 (BioGRID) [PMID 36244648]; FXR2 (BioGRID) [PMID 36244648]; FYTTD1 (BioGRID) [PMID 36244648]; FZR1 (BioGRID) [PMID 33306668]; G3BP1 (BioGRID) [PMID 36244648]; G3BP2 (BioGRID) [PMID 35271311, 36244648]; GAPDH (BioGRID) [PMID 36244648]; GAR1 (BioGRID) [PMID 36244648]; GARS1 (BioGRID) [PMID 36244648]; GAS2L3 (BioGRID) [PMID 36244648].
HDLBP interacts with GATA4 (BioGRID) [PMID 36244648]; GATAD2A (BioGRID) [PMID 36244648]; GBF1 (BioGRID) [PMID 31519766]; GDF15 (BioGRID) [PMID 36244648]; GEMIN2 (BioGRID) [PMID 36244648]; GFPT1 (BioGRID) [PMID 36244648]; GGCX (BioGRID) [PMID 36244648]; GGH (BioGRID) [PMID 33961781]; GLMN (BioGRID) [PMID 26344197]; GLRB (IntAct/BioGRID) [PMID 30021884]; GLYR1 (BioGRID) [PMID 36244648]; GNAI3 (BioGRID) [PMID 36244648]; GNAS (BioGRID) [PMID 36244648]; GNB1 (BioGRID) [PMID 36244648]; GNL3 (BioGRID) [PMID 36244648]; GNL3L (BioGRID) [PMID 36244648]; GOLGA2 (BioGRID) [PMID 36244648]; GOLGA8B (BioGRID) [PMID 36244648]; GPATCH4 (BioGRID) [PMID 36244648]; GPC3 (BioGRID) [PMID 36244648]; GPI (BioGRID) [PMID 36244648]; GRK7 (BioGRID) [PMID 33961781]; GRSF1 (BioGRID) [PMID 36244648]; GSTM3 (BioGRID) [PMID 33961781]; GTF2E2 (IntAct/BioGRID) [PMID 28514442, 33961781, 36244648].
HDLBP interacts with GTF2H2 (BioGRID) [PMID 36244648]; GTF2I (BioGRID) [PMID 36244648]; GTF3C3 (BioGRID) [PMID 36244648]; GTF3C4 (BioGRID) [PMID 36244648]; GTF3C5 (BioGRID) [PMID 36244648]; GTPBP1 (BioGRID) [PMID 36244648]; GTPBP10 (BioGRID) [PMID 36244648]; GZF1 (BioGRID) [PMID 36244648]; HADHA (BioGRID) [PMID 36244648]; HAX1 (BioGRID) [PMID 36244648]; HDHD2 (IntAct/BioGRID) [PMID 28514442]; HERC2 (BioGRID) [PMID 36244648]; HIF1AN (IntAct/BioGRID) [PMID 26972000]; HMGB1 (IntAct/BioGRID) [PMID 31694235]; HMGB2 (IntAct/BioGRID) [PMID 29721183]; HMGN1 (BioGRID) [PMID 36244648]; HNRNPCL2 (BioGRID) [PMID 33961781]; HOXC5 (BioGRID) [PMID 33961781]; HRAS (IntAct/BioGRID) [PMID 34591612]; HSPA1A (BioGRID) [PMID 33961781]; HSPA1B (BioGRID) [PMID 33961781]; HSPA2 (BioGRID) [PMID 33961781]; HSPA7 (BioGRID) [PMID 33961781]; HSPA8 (IntAct/BioGRID) [PMID 27684187, 28514442, 32687490, 33961781]; HSPB1 (IntAct/BioGRID) [PMID 25277244].
HDLBP interacts with IGSF3 (IntAct/BioGRID) [PMID 30021884]; IKBKG (BioGRID) [PMID 22863883]; IL20RA (IntAct/BioGRID) [PMID 28514442, 33961781]; IL9 (BioGRID) [PMID 36244648]; ILF2 (BioGRID) [PMID 36244648]; ILF3 (BioGRID) [PMID 35831314, 36244648]; ITFG1 (BioGRID) [PMID 25437307]; JUN (IntAct) [PMID 25609649]; KARS1 (BioGRID) [PMID 36244648]; KBTBD4 (BioGRID) [PMID 33417871]; KCMF1 (BioGRID) [PMID 22863883]; KHSRP (BioGRID) [PMID 36244648]; KIAA1549 (BioGRID) [PMID 36122630, 36244648]; KIF11 (IntAct/BioGRID) [PMID 26496610]; KIF5B (BioGRID) [PMID 36244648]; KLF16 (BioGRID) [PMID 36244648]; KMT2A (BioGRID) [PMID 36244648]; KNOP1 (BioGRID) [PMID 36244648]; KNSTRN (BioGRID) [PMID 36244648]; KRR1 (BioGRID) [PMID 36244648]; LACTB (BioGRID) [PMID 36244648]; LAMP1 (BioGRID) [PMID 36244648]; LAMP2 (BioGRID) [PMID 36244648]; LARP1 (BioGRID) [PMID 36244648]; LARP4 (BioGRID) [PMID 36244648].
HDLBP interacts with LARP4B (BioGRID) [PMID 36244648]; LARP7 (BioGRID) [PMID 36244648]; LBR (BioGRID) [PMID 36244648]; LDHA (BioGRID) [PMID 36244648]; LENG8 (BioGRID) [PMID 36244648]; LGR4 (BioGRID) [PMID 24639526]; LIMCH1 (BioGRID) [PMID 36244648]; LLPH (BioGRID) [PMID 36244648]; LMBR1L (BioGRID) [PMID 31073040]; LMNB1 (BioGRID) [PMID 36244648]; LMO7 (BioGRID) [PMID 36244648]; LRRC40 (BioGRID) [PMID 36244648]; LRRC47 (BioGRID) [PMID 36244648]; LRRC59 (BioGRID) [PMID 32788342, 36244648]; LRRFIP1 (BioGRID) [PMID 36244648]; LRRFIP2 (BioGRID) [PMID 36244648]; LRRK2 (IntAct) [PMID 31046837]; LSG1 (BioGRID) [PMID 36244648]; LUC7L (BioGRID) [PMID 36244648]; LUC7L2 (BioGRID) [PMID 36244648]; LUC7L3 (BioGRID) [PMID 36244648]; LYAR (BioGRID) [PMID 36244648]; LYZ (BioGRID) [PMID 36244648]; MAD1L1 (BioGRID) [PMID 35831314]; MAGEA6 (IntAct/BioGRID) [PMID 17353931].
HDLBP interacts with MAGOHB (BioGRID) [PMID 36244648]; MAGT1 (BioGRID) [PMID 36244648]; MAN2A2 (BioGRID) [PMID 36244648]; MAP3K20 (BioGRID) [PMID 36244648]; MAP7D1 (BioGRID) [PMID 36244648]; MAPT (IntAct) [PMID 35063084]; MARCKS (BioGRID) [PMID 36244648]; MARCKSL1 (BioGRID) [PMID 36244648]; MARK2 (BioGRID) [PMID 36244648]; MARK3 (BioGRID) [PMID 36244648]; MATR3 (BioGRID) [PMID 36244648]; MAZ (BioGRID) [PMID 36244648]; MCAT (BioGRID) [PMID 36244648]; MCM3AP (BioGRID) [PMID 36244648]; METTL14 (BioGRID) [PMID 36597993]; MEX3B (BioGRID) [PMID 29395067]; MEX3C (IntAct/BioGRID) [PMID 22863774, 36244648]; MGAT4D (IntAct/BioGRID) [PMID 30021884]; MKI67 (BioGRID) [PMID 36244648]; MLH1 (IntAct/BioGRID) [PMID 26496610]; MOGS (BioGRID) [PMID 36244648]; MORC2 (BioGRID) [PMID 36244648]; MRM1 (BioGRID) [PMID 36244648]; MRM3 (BioGRID) [PMID 36244648]; MRPL42 (BioGRID) [PMID 33961781].
HDLBP interacts with MRPL43 (BioGRID) [PMID 36244648]; MRPS18B (BioGRID) [PMID 36244648]; MRPS33 (BioGRID) [PMID 36244648]; MRTO4 (BioGRID) [PMID 36244648]; MSI1 (BioGRID) [PMID 36244648]; MT-CO2 (BioGRID) [PMID 36244648]; MTPAP (BioGRID) [PMID 36244648]; MTREX (BioGRID) [PMID 36244648]; MYBBP1A (BioGRID) [PMID 36244648]; MYC (BioGRID) [PMID 29467282]; MYH16 (IntAct/BioGRID) [PMID 30021884]; NAA40 (BioGRID) [PMID 33916271]; NACA (BioGRID) [PMID 36244648]; NAMPT (BioGRID) [PMID 36244648]; NAP1L1 (BioGRID) [PMID 36244648]; NAPA (IntAct) [PMID 28877994]; NAPG (IntAct) [PMID 28877994]; NAT10 (BioGRID) [PMID 36244648]; NDN (IntAct/BioGRID) [PMID 32529326]; NDUFA10 (BioGRID) [PMID 36244648]; NEIL3 (BioGRID) [PMID 35031058]; NELFE (BioGRID) [PMID 36244648]; NEU1 (BioGRID) [PMID 36244648]; NFX1 (BioGRID) [PMID 31059266, 36244648]; NGDN (BioGRID) [PMID 36244648].
HDLBP interacts with NHP2 (BioGRID) [PMID 36244648]; NIFK (BioGRID) [PMID 36244648]; NKRF (BioGRID) [PMID 36244648]; NMNAT1 (BioGRID) [PMID 36244648]; NMT1 (BioGRID) [PMID 36244648]; NOL9 (BioGRID) [PMID 36244648]; NONO (BioGRID) [PMID 36244648]; NOP2 (BioGRID) [PMID 36244648]; NOSTRIN (BioGRID) [PMID 36244648]; NPAS1 (BioGRID) [PMID 33961781]; NPEPPS (BioGRID) [PMID 36244648]; NRAS (BioGRID) [PMID 36244648]; NTNG1 (BioGRID) [PMID 33961781]; NTRK1 (BioGRID) [PMID 25921289]; NUDCD1 (IntAct) [PMID 29021621]; NUDT21 (BioGRID) [PMID 36244648]; NUMA1 (BioGRID) [PMID 36244648]; NUTM2A (BioGRID) [PMID 36244648]; NXT2 (BioGRID) [PMID 36244648]; OBSL1 (BioGRID) [PMID 24711643, 36244648]; OR51M1 (IntAct/BioGRID) [PMID 30021884]; OSGEP (BioGRID) [PMID 33961781]; P4HA1 (BioGRID) [PMID 36244648]; PA2G4 (BioGRID) [PMID 36244648]; PABPC1 (BioGRID) [PMID 36244648].
HDLBP interacts with PABPC4 (BioGRID) [PMID 36244648]; PABPC5 (BioGRID) [PMID 33961781]; PABPN1 (BioGRID) [PMID 36244648]; PAK1 (BioGRID) [PMID 35831314]; PAK1IP1 (BioGRID) [PMID 36244648]; PAK4 (IntAct) [PMID 29100370]; PARD3 (BioGRID) [PMID 36244648]; PARP1 (BioGRID) [PMID 36244648]; PAWR (BioGRID) [PMID 36244648]; PAXBP1 (BioGRID) [PMID 36244648]; PC (BioGRID) [PMID 36244648]; PCBP1 (BioGRID) [PMID 35102251, 36244648]; PCBP2 (BioGRID) [PMID 36244648]; PCDHAC2 (BioGRID) [PMID 36244648]; PCNA (BioGRID) [PMID 36244648]; PCSK6 (BioGRID) [PMID 36244648]; PDHA1 (IntAct/BioGRID) [PMID 29128334]; PDZD11 (BioGRID) [PMID 36244648]; PDZD8 (BioGRID) [PMID 35271311]; PEG10 (BioGRID) [PMID 36244648]; PGAM5 (BioGRID) [PMID 36244648]; PHB2 (BioGRID) [PMID 36244648]; PHC2 (BioGRID) [PMID 36244648]; PHF2 (BioGRID) [PMID 36244648]; PHGDH (IntAct/BioGRID) [PMID 28877994, 36244648].
HDLBP interacts with PHLPP1 (BioGRID) [PMID 33397691]; PIH1D1 (BioGRID) [PMID 28515276]; PINK1 (BioGRID) [PMID 31300519, 33961781]; PIP (BioGRID) [PMID 36244648]; PKHD1 (BioGRID) [PMID 36244648]; PKM (BioGRID) [PMID 36244648]; PLAUR (BioGRID) [PMID 22939629]; PLEKHA4 (BioGRID) [PMID 31091453]; PLEKHA7 (IntAct) [PMID 28877994]; PLRG1 (BioGRID) [PMID 36244648]; PLXNB2 (BioGRID) [PMID 36423520]; PML (BioGRID) [PMID 34795231]; POP7 (BioGRID) [PMID 36244648]; POTEJ (BioGRID) [PMID 36244648]; PPFIA1 (BioGRID) [PMID 36244648]; PPP1CB (BioGRID) [PMID 36244648]; PPP1CC (BioGRID) [PMID 36244648]; PPP1R10 (BioGRID) [PMID 36244648]; PPP1R21 (BioGRID) [PMID 35831314]; PRKDC (BioGRID/HPRD) [PMID 15723802, 35831314]; PRKN (IntAct/BioGRID) [PMID 30021884, 35256949, 35509820, 35987950]; PRMT1 (BioGRID) [PMID 36244648]; PRP4K (BioGRID) [PMID 36244648]; PRPF19 (BioGRID) [PMID 36244648]; PRPF38B (BioGRID) [PMID 36244648].
HDLBP interacts with PRPF39 (BioGRID) [PMID 36244648]; PRPF40A (BioGRID) [PMID 36244648]; PRPF6 (BioGRID) [PMID 36244648]; PRPF8 (BioGRID) [PMID 28515276, 36244648]; PRRC2A (BioGRID) [PMID 36244648]; PSG11 (BioGRID) [PMID 33961781]; PSIP1 (BioGRID) [PMID 36244648]; PSMB6 (BioGRID) [PMID 36244648]; PSMC4 (BioGRID) [PMID 36244648]; PSMD12 (BioGRID) [PMID 22939629]; PSPC1 (BioGRID) [PMID 35271311, 36244648]; PTBP1 (BioGRID) [PMID 36244648]; PTBP3 (BioGRID) [PMID 36244648]; PTCD3 (BioGRID) [PMID 36244648]; PTCRA (BioGRID) [PMID 26186194]; PUF60 (BioGRID) [PMID 36244648]; PURA (BioGRID) [PMID 36244648]; PURB (BioGRID) [PMID 36244648]; PYCR1 (BioGRID) [PMID 36244648]; PYM1 (BioGRID) [PMID 36244648]; QARS1 (BioGRID) [PMID 36244648]; QKI (BioGRID) [PMID 33961781]; QPCTL (BioGRID) [PMID 36244648]; RAB14 (BioGRID) [PMID 36244648]; RAB1B (BioGRID) [PMID 36244648].
HDLBP interacts with RAB21 (BioGRID) [PMID 36244648]; RAB2A (BioGRID) [PMID 36244648]; RAB43 (BioGRID) [PMID 36244648]; RAB5A (BioGRID) [PMID 36244648]; RAB7A (BioGRID) [PMID 36244648]; RAB8A (BioGRID) [PMID 36244648]; RAC1 (BioGRID) [PMID 36244648]; RACGAP1 (BioGRID) [PMID 36244648]; RACK1 (BioGRID) [PMID 35271311, 36244648]; RAD51 (IntAct) [PMID 33941620]; RAE1 (BioGRID) [PMID 36244648]; RAF1 (IntAct/BioGRID) [PMID 36244648, 37045861]; RAI14 (BioGRID) [PMID 36244648]; RALY (BioGRID) [PMID 36244648]; RAN (BioGRID) [PMID 36244648]; RAP1B (BioGRID) [PMID 36244648]; RBM14 (BioGRID) [PMID 36244648]; RBM15 (BioGRID) [PMID 36244648]; RBM15B (BioGRID) [PMID 36244648]; RBM17 (BioGRID) [PMID 36244648]; RBM25 (BioGRID) [PMID 36244648]; RBM27 (BioGRID) [PMID 36244648]; RBM28 (BioGRID) [PMID 36244648]; RBM3 (BioGRID) [PMID 36244648]; RBM34 (BioGRID) [PMID 36244648].
HDLBP interacts with RBM42 (BioGRID) [PMID 36244648]; RBM47 (BioGRID) [PMID 36244648]; RBM4B (BioGRID) [PMID 36244648]; RBM5 (BioGRID) [PMID 36244648]; RBM8A (BioGRID) [PMID 36244648]; RBMS1 (BioGRID) [PMID 36244648]; RBMX (BioGRID) [PMID 36244648]; RBMX2 (BioGRID) [PMID 36244648]; RBMXL3 (BioGRID) [PMID 36244648]; RBPMS (BioGRID) [PMID 36244648]; RCC1 (BioGRID) [PMID 36244648]; RCL1 (BioGRID) [PMID 36244648]; RECQL4 (BioGRID) [PMID 29229926]; REPIN1 (BioGRID) [PMID 36244648]; REPS1 (BioGRID) [PMID 36244648]; REXO4 (BioGRID) [PMID 36244648]; RFC1 (BioGRID) [PMID 36244648]; RFC2 (BioGRID) [PMID 36244648]; RFC4 (BioGRID) [PMID 36244648]; RFXANK (BioGRID) [PMID 33961781]; RIF1 (BioGRID) [PMID 36244648]; RIGI (BioGRID) [PMID 32513696]; RING1 (BioGRID) [PMID 36244648]; RIOK2 (BioGRID) [PMID 36244648]; RIOX1 (BioGRID) [PMID 36244648].
HDLBP interacts with RNASEK-C17orf49 (BioGRID) [PMID 36244648]; RNPS1 (BioGRID) [PMID 36244648]; RO60 (IntAct/BioGRID) [PMID 30021884]; ROS1 (BioGRID) [PMID 36244648]; RPA1 (BioGRID) [PMID 36244648]; RPL14 (BioGRID) [PMID 36244648]; RPL18P4 (BioGRID) [PMID 36244648]; RPL19 (BioGRID) [PMID 35271311]; RPL21 (BioGRID) [PMID 36244648]; RPL26L1 (BioGRID) [PMID 33961781]; RPL35A (BioGRID) [PMID 33961781]; RPN1 (IntAct) [PMID 28877994]; RPN2 (BioGRID) [PMID 36168628]; RPP25L (BioGRID) [PMID 36244648]; RPP30 (BioGRID) [PMID 36244648]; RPP38 (BioGRID) [PMID 36244648]; RPRD1B (IntAct) [PMID 28877994]; RPS11 (BioGRID) [PMID 35271311]; RPS16 (BioGRID) [PMID 35271311]; RPS20 (BioGRID) [PMID 34079125]; RPS3 (BioGRID) [PMID 33961781]; RPSA (IntAct) [PMID 28877994]; RRAGD (BioGRID) [PMID 36244648]; RRBP1 (IntAct/BioGRID) [PMID 28877994, 36244648]; RRP15 (BioGRID) [PMID 36244648].
HDLBP interacts with RSBN1 (BioGRID) [PMID 36244648]; RSBN1L (BioGRID) [PMID 36244648]; RSPRY1 (IntAct) [PMID 28877994]; RTRAF (BioGRID) [PMID 36244648]; RUVBL1 (BioGRID) [PMID 36244648]; RUVBL2 (BioGRID) [PMID 36244648]; S100A10 (BioGRID) [PMID 22939629, 36244648]; S100A11 (BioGRID) [PMID 22939629]; SAC3D1 (BioGRID) [PMID 26344197]; SAE1 (BioGRID) [PMID 36244648]; SAFB (IntAct) [PMID 28877994]; SART3 (BioGRID) [PMID 36244648]; SCAF4 (BioGRID) [PMID 36244648]; SCARNA22 (BioGRID) [PMID 22751105]; SDC1 (BioGRID) [PMID 36244648]; SDC4 (IntAct) [PMID 28877994]; SDHA (IntAct/BioGRID) [PMID 29128334]; SEC13 (IntAct) [PMID 28877994]; SEC16A (BioGRID) [PMID 36244648]; SEC23A (IntAct/BioGRID) [PMID 28877994, 36244648]; SEC23B (IntAct) [PMID 28877994]; SEC24C (IntAct/BioGRID) [PMID 28877994, 36244648]; SEH1L (IntAct) [PMID 28877994]; SEMA7A (IntAct) [PMID 28877994]; SEPHS1 (IntAct) [PMID 28877994].
HDLBP interacts with SEPTIN2 (IntAct) [PMID 28877994]; SEPTIN6 (BioGRID) [PMID 36244648]; SEPTIN7 (IntAct) [PMID 28877994]; SERBP1 (BioGRID) [PMID 33961781, 34079125]; SERPINB12 (BioGRID) [PMID 36244648]; SERPINB2 (IntAct/BioGRID) [PMID 28514442, 33961781]; SERPINB3 (BioGRID) [PMID 26186194]; SERPINB5 (BioGRID) [PMID 26186194]; SERPINE1 (BioGRID) [PMID 36244648]; SERPINH1 (IntAct) [PMID 28877994]; SET (IntAct) [PMID 28877994]; SETD1A (IntAct) [PMID 28877994]; SF1 (IntAct/BioGRID) [PMID 28877994, 36244648]; SF3A1 (BioGRID) [PMID 36244648]; SF3B1 (BioGRID) [PMID 36244648]; SF3B2 (BioGRID) [PMID 36244648]; SF3B6 (BioGRID) [PMID 36244648]; SFPQ (IntAct) [PMID 28877994]; SFSWAP (BioGRID) [PMID 36244648]; SGF29 (IntAct) [PMID 28877994]; SGTA (IntAct) [PMID 28877994]; SH3BGRL2 (BioGRID) [PMID 36244648]; SH3GL1 (IntAct) [PMID 28877994]; SH3KBP1 (IntAct) [PMID 28877994]; SHC3 (BioGRID) [PMID 36244648].
HDLBP interacts with SHKBP1 (IntAct) [PMID 28877994]; SHMT2 (BioGRID) [PMID 36244648]; SIPA1L3 (IntAct/BioGRID) [PMID 28877994, 36244648]; SIRT1 (BioGRID) [PMID 29395067]; SIRT5 (BioGRID) [PMID 33961781]; SIRT7 (BioGRID) [PMID 22586326]; SKP1 (BioGRID) [PMID 36244648]; SLBP (IntAct) [PMID 28877994]; SLFN11 (BioGRID) [PMID 33863777]; SMAD4 (BIND/IntAct/BioGRID/HPRD) [PMID 15231748]; SMAD9 (BioGRID) [PMID 36244648]; SMARCA4 (BioGRID) [PMID 36244648]; SMARCA5 (BioGRID) [PMID 36244648]; SMARCAL1 (BioGRID) [PMID 36244648]; SMARCB1 (BioGRID) [PMID 36244648]; SMARCC1 (BioGRID) [PMID 36244648]; SMARCC2 (BioGRID) [PMID 36244648]; SMARCE1 (BioGRID) [PMID 36244648]; SMCHD1 (BioGRID) [PMID 36244648]; SMN1 (IntAct/BioGRID) [PMID 28877994, 36244648]; SMN2 (IntAct/BioGRID) [PMID 28877994, 36244648]; SMNDC1 (BioGRID) [PMID 36244648]; SMS (BioGRID) [PMID 26344197]; SMTN (IntAct) [PMID 28877994]; SNAP23 (BioGRID) [PMID 36244648].
HDLBP interacts with SNCA (BioGRID) [PMID 36634849]; SNRNP27 (IntAct/BioGRID) [PMID 28514442, 33961781, 36244648]; SNRNP40 (BioGRID) [PMID 36244648]; SNRNP70 (IntAct/BioGRID) [PMID 28877994, 29802200, 36244648]; SNRPB (BioGRID) [PMID 36244648]; SNRPD1 (BioGRID) [PMID 36244648]; SNRPD2 (BioGRID) [PMID 36244648]; SNRPD3 (BioGRID) [PMID 36244648]; SNRPE (BioGRID) [PMID 36244648]; SNRPF (BioGRID) [PMID 36244648]; SNU13 (BioGRID) [PMID 36244648]; SNW1 (IntAct/BioGRID) [PMID 20467437, 28877994]; SNX33 (BioGRID) [PMID 36244648]; SNX9 (IntAct) [PMID 28877994]; SORBS1 (IntAct) [PMID 28877994]; SORBS2 (IntAct) [PMID 28877994]; SOS1 (IntAct/BioGRID) [PMID 20936779]; SPATS2 (BioGRID) [PMID 36244648]; SPATS2L (BioGRID) [PMID 36244648]; SPECC1L (BioGRID) [PMID 36244648]; SPINT1 (IntAct) [PMID 28877994]; SPMIP6 (BioGRID) [PMID 36244648]; SPOUT1 (BioGRID) [PMID 36244648]; SPTAN1 (IntAct/BioGRID) [PMID 28877994, 36244648]; SPTBN1 (IntAct/BioGRID) [PMID 28877994, 36244648].
HDLBP interacts with SQSTM1 (IntAct/BioGRID) [PMID 28877994, 36244648]; SRC (IntAct/BioGRID) [PMID 28877994, 31980649]; SRP14 (BioGRID) [PMID 36244648]; SRP19 (BioGRID) [PMID 36244648]; SRP68 (BioGRID) [PMID 36244648]; SRP72 (BioGRID) [PMID 36244648]; SRP9 (BioGRID) [PMID 36244648]; SRPK1 (BioGRID) [PMID 36244648]; SRPK2 (BioGRID) [PMID 36244648]; SRRM1 (BioGRID) [PMID 36244648]; SRRM2 (IntAct) [PMID 28877994]; SRRT (IntAct/BioGRID) [PMID 28877994, 36244648]; SRSF1 (BioGRID) [PMID 36244648]; SRSF10 (BioGRID) [PMID 36244648]; SRSF11 (BioGRID) [PMID 36244648]; SRSF2 (BioGRID) [PMID 36244648]; SRSF5 (BioGRID) [PMID 36244648]; SRSF7 (BioGRID) [PMID 36244648]; SRSF8 (BioGRID) [PMID 36244648]; SRSF9 (BioGRID) [PMID 36244648]; SSR1 (IntAct) [PMID 28877994]; SSR3 (BioGRID) [PMID 36244648]; SSR4 (BioGRID) [PMID 36244648]; SSRP1 (BioGRID) [PMID 36244648]; STAT1 (BioGRID) [PMID 36244648].
HDLBP interacts with STAT5B (BioGRID) [PMID 35831314]; STAU1 (BioGRID) [PMID 36232890]; STAU2 (BioGRID) [PMID 36244648]; STK4 (IntAct) [PMID 23386615]; STOM (BioGRID) [PMID 36244648]; STOML2 (IntAct) [PMID 28877994]; STON2 (IntAct/BioGRID) [PMID 28877994, 36244648]; STRAP (BioGRID) [PMID 36244648]; STRBP (BioGRID) [PMID 36244648]; STYX (IntAct/BioGRID) [PMID 27880917]; SUCLA2 (BioGRID) [PMID 36244648]; SUCLG1 (BioGRID) [PMID 36244648]; SUGP2 (BioGRID) [PMID 36244648]; SUMO2 (BioGRID) [PMID 32786267]; SUPT16H (BioGRID) [PMID 36244648]; SUV39H1 (BioGRID) [PMID 18648073]; SVIL (BioGRID) [PMID 36244648]; SWSAP1 (IntAct) [PMID 31665741]; SYNCRIP (IntAct/BioGRID) [PMID 28514442]; SYT6 (BioGRID) [PMID 33961781]; TAF12 (BioGRID) [PMID 36244648]; TAF15 (BioGRID) [PMID 36244648]; TAF1C (BioGRID) [PMID 36244648]; TAF3 (BioGRID) [PMID 36244648]; TAOK1 (BioGRID) [PMID 36244648].
HDLBP interacts with TARBP2 (BioGRID) [PMID 36244648]; TASP1 (BioGRID) [PMID 36244648]; TAX1BP1 (BioGRID) [PMID 36244648]; TCAF1 (BioGRID) [PMID 36244648]; TCERG1 (BioGRID) [PMID 36244648]; TCOF1 (BioGRID) [PMID 36244648]; TCP1 (BioGRID) [PMID 36244648]; TDRD3 (BioGRID) [PMID 29395067]; TEFM (BioGRID) [PMID 36244648]; TENT5A (IntAct/BioGRID/HPRD) [PMID 15231748, 28514442, 33961781]; TENT5C (BioGRID) [PMID 32963011]; TEX10 (BioGRID) [PMID 36244648]; TFCP2 (BioGRID) [PMID 36244648]; TFIP11 (BioGRID) [PMID 36244648]; TGM2 (BioGRID) [PMID 36244648]; THAP11 (BioGRID) [PMID 36244648]; THOC1 (BioGRID) [PMID 36244648]; THOC2 (BioGRID) [PMID 36244648]; THOC3 (BioGRID) [PMID 36244648]; THOC5 (BioGRID) [PMID 36244648]; THOC6 (BioGRID) [PMID 36244648]; THRAP3 (BioGRID) [PMID 36244648]; THYN1 (BioGRID) [PMID 36244648]; TIPARP (BioGRID) [PMID 35439318]; TKT (BioGRID) [PMID 36244648].
HDLBP interacts with TMA16 (BioGRID) [PMID 36244648]; TMED1 (BioGRID) [PMID 36244648]; TMED4 (BioGRID) [PMID 36244648]; TMED9 (BioGRID) [PMID 36244648]; TMEM171 (IntAct/BioGRID) [PMID 26186194, 28514442, 33961781]; TMEM237 (BioGRID) [PMID 36244648]; TMEM263 (BioGRID) [PMID 36244648]; TMEM33 (BioGRID) [PMID 36244648]; TMEM97 (BioGRID) [PMID 36244648]; TMOD1 (BioGRID) [PMID 36244648]; TMPO (BioGRID) [PMID 36244648]; TNFRSF1B (BioGRID) [PMID 33961781]; TNIK (BioGRID) [PMID 36244648]; TNRC6A (BioGRID) [PMID 36244648]; TNRC6B (BioGRID) [PMID 36244648]; TNS2 (BioGRID) [PMID 33961781]; TOE1 (BioGRID) [PMID 36244648]; TOP1 (BioGRID) [PMID 36244648]; TOP3B (BioGRID) [PMID 29395067, 34709727]; TOPBP1 (BioGRID) [PMID 22939629]; TOX4 (BioGRID) [PMID 36244648]; TP53 (BioGRID) [PMID 32807901]; TPI1 (BioGRID) [PMID 36244648]; TPM3 (BioGRID) [PMID 36244648]; TPX2 (BioGRID) [PMID 36244648].
HDLBP interacts with TRA2A (BioGRID) [PMID 36244648]; TRIM25 (BioGRID) [PMID 36244648]; TRIM3 (BioGRID) [PMID 36244648]; TRIM33 (BioGRID) [PMID 36261009]; TRIM67 (BioGRID) [PMID 36215168]; TRIM71 (BioGRID) [PMID 36244648]; TRIP4 (BioGRID) [PMID 36244648]; TRPM1 (BioGRID) [PMID 36244648]; TRPM2 (BioGRID) [PMID 36244648]; TSR1 (BioGRID) [PMID 36244648]; TTC4 (BioGRID) [PMID 22939629]; TTF1 (BioGRID) [PMID 36244648]; TTK (BioGRID) [PMID 22939629]; TUT7 (BioGRID) [PMID 36244648]; TYRO3 (BioGRID) [PMID 22939629]; U2AF1 (BioGRID) [PMID 36244648]; U2AF2 (BioGRID) [PMID 36244648]; UACA (BioGRID) [PMID 36244648]; UBA6 (BioGRID) [PMID 22939629, 26344197]; UBAP2L (BioGRID) [PMID 36244648]; UBE2A (BioGRID) [PMID 22939629]; UBE2NL (BioGRID) [PMID 36244648]; UBE4B (BioGRID) [PMID 22939629]; UBXN6 (BioGRID) [PMID 33961781]; UCHL1 (BioGRID) [PMID 36244648].
HDLBP interacts with UFM1 (BioGRID) [PMID 36244648]; UGDH (BioGRID) [PMID 36244648]; UGGT1 (BioGRID) [PMID 36244648]; UHRF1 (BioGRID) [PMID 36244648]; UMPS (BioGRID) [PMID 36244648]; UNC45A (BioGRID) [PMID 35831314, 36244648]; UPF1 (BioGRID) [PMID 22939629, 36244648]; UPF2 (BioGRID) [PMID 36244648]; UPF3B (BioGRID) [PMID 36244648]; UQCRC2 (BioGRID) [PMID 36244648]; UQCRFS1P1 (BioGRID) [PMID 36244648]; USO1 (BioGRID) [PMID 36244648]; USP10 (BioGRID) [PMID 36244648]; USP14 (BioGRID) [PMID 30425250]; USP16 (BioGRID) [PMID 35831314]; USP32 (BioGRID) [PMID 33961781]; USP47 (IntAct/BioGRID) [PMID 28514442, 33961781]; VAPA (BioGRID) [PMID 36244648]; VARS1 (BioGRID) [PMID 36244648]; VCP (BioGRID) [PMID 23383273, 36244648]; VDAC1 (BioGRID) [PMID 36244648]; VDAC2 (BioGRID) [PMID 31536960]; VIL1 (BioGRID) [PMID 36244648]; VIM (BioGRID) [PMID 36244648]; VIRMA (BioGRID) [PMID 29507755].
HDLBP interacts with VPS25 (BioGRID) [PMID 22939629]; VPS26A (BioGRID) [PMID 22939629]; VPS29 (BioGRID) [PMID 22939629]; VPS35 (BioGRID) [PMID 22939629]; VPS36 (BioGRID) [PMID 22939629]; VRK2 (BioGRID) [PMID 36244648]; VTN (BioGRID) [PMID 36244648]; WASHC3 (BioGRID) [PMID 33961781]; WBP11 (BioGRID) [PMID 36244648]; WDR33 (BioGRID) [PMID 36244648]; WDR5 (BioGRID) [PMID 33022573]; WDR59 (IntAct/BioGRID) [PMID 28514442, 33961781]; WFS1 (BioGRID) [PMID 36244648]; WIF1 (BioGRID) [PMID 33961781]; WIPF2 (BioGRID) [PMID 36244648]; WRN (BioGRID) [PMID 36244648]; WWOX (BioGRID) [PMID 24550385]; WWP2 (BioGRID) [PMID 31048545]; XAB2 (BioGRID) [PMID 36244648]; XPC (BioGRID) [PMID 36244648]; XPOT (BioGRID/HPRD) [PMID 10657246]; XRCC5 (BioGRID/HPRD) [PMID 15723802, 35831314, 36244648]; XRCC6 (BioGRID/HPRD) [PMID 15723802, 35831314, 36244648]; YBX1 (IntAct/BioGRID) [PMID 23986595, 26343856]; YLPM1 (BioGRID) [PMID 36244648].
HDLBP interacts with YTHDF1 (BioGRID) [PMID 36244648]; YTHDF2 (BioGRID) [PMID 36244648]; YTHDF3 (BioGRID) [PMID 36244648]; YWHAE (BioGRID) [PMID 36244648]; ZC2HC1A (BioGRID) [PMID 35831314]; ZC3H7A (BioGRID) [PMID 29395067, 30995489]; ZC3HAV1 (BioGRID) [PMID 29395067]; ZCCHC7 (BioGRID) [PMID 26186194]; ZNF326 (BioGRID) [PMID 36244648]; ZNF451 (BioGRID) [PMID 36244648]; ZNF598 (BioGRID) [PMID 22939629, 29395067]; ZRANB1 (BioGRID) [PMID 35944360]; ZW10 (BioGRID) [PMID 22939629]; ZYX (BioGRID) [PMID 34079125].
HDLBP is in a complex with ADAR (CORUM) [PMID 15723802]; DHX9 (CORUM) [PMID 15723802]; PRKDC (CORUM) [PMID 15723802]; XRCC5 (CORUM) [PMID 15723802]; XRCC6 (CORUM) [PMID 15723802].